Compounds and their targets, DrugCentral
Organism: Hepatitis C virus genotype 4a (isolate ED43)

elbasvir: Genome polyprotein (O39929; inhibitor; mechanism of action; pEC50 12.523; polyprotein)
grazoprevir: Genome polyprotein (O39929; inhibitor; mechanism of action; pEC50 12.523; polyprotein)
velpatasvir: Genome polyprotein (O39929; inhibitor; mechanism of action; pEC50 11.046; polyprotein)
